# THERAPEUTIC CORTICOSTEROID

Organism: Homo sapiens
Source: Harmonizome dataset DGIdb Drug Targets 2026
Set type: drug
Association: protein-drug associations by data aggregation and curation
Measurement: association by data aggregation

Genes (47):
LHX2 ANKRD30B ZNF37A ST13 TRDN LHFPL3 ACOT7 FAM240C WNT7B KL POGK APOBEC3B SUMF1 CCL7 TAAR6 TSC22D3 TBX21 ADAM33 ZNF432 SDHB ITPA DTNBP1 CARTPT ME3 FCER2
CGA RPS19 CGB5 ACP1 FKBP5 IL1R1 IL18 KCNN1 ESRRA AFP CCN2 CYP2C8 FOLH1 ANXA1 FGF2 APOE NR1I2 HDAC1 NOS1 G6PD ADORA2A CYP1A2

Link: https://dgidb.org/results?searchType=drug&searchTerms=THERAPEUTIC CORTICOSTEROID
